SNX21 (Homo sapiens): relations recorded in curated interaction databases

SNX21 interacts with ACOT8 (BioGRID) [PMID 33961781]; AMD1 (IntAct/BioGRID) [PMID 28514442, 33961781]; ANAPC5 (IntAct/BioGRID) [PMID 28514442]; APP (BioGRID) [PMID 21832049]; ATG2B (IntAct/BioGRID) [PMID 28514442]; ATP1A3 (BioGRID) [PMID 33961781]; BBS9 (IntAct/BioGRID) [PMID 28514442]; CLP1 (BioGRID) [PMID 33961781]; COX6A2 (IntAct/BioGRID) [PMID 21988832]; DDX11 (IntAct/BioGRID) [PMID 28514442, 33961781]; DDX19B (BioGRID) [PMID 33961781]; EIF2A (IntAct/BioGRID) [PMID 28514442, 33961781]; EME1 (IntAct/BioGRID) [PMID 28514442]; FAAP100 (IntAct/BioGRID) [PMID 28514442, 33961781]; FAM91A1 (IntAct/BioGRID) [PMID 28514442]; FTH1 (BioGRID) [PMID 33961781]; HEATR6 (IntAct/BioGRID) [PMID 28514442, 33961781]; HKDC1 (BioGRID) [PMID 33961781]; HSF2BP (IntAct/BioGRID) [PMID 32296183]; HSPA2 (BioGRID) [PMID 33961781]; HSPA8 (BioGRID) [PMID 33961781]; HTT (IntAct/BioGRID) [PMID 28514442, 33961781]; LRRK1 (IntAct/BioGRID) [PMID 24947832, 29513927]; MADD (IntAct/BioGRID) [PMID 28514442, 33961781]; MARCKSL1 (IntAct/BioGRID) [PMID 28514442, 33961781].
SNX21 interacts with MCM8 (IntAct/BioGRID) [PMID 28514442]; MELK (IntAct/BioGRID) [PMID 28514442, 33961781]; MKS1 (IntAct/BioGRID) [PMID 28514442, 33961781]; MROH1 (BioGRID) [PMID 33961781]; MSRB3 (BioGRID) [PMID 33961781]; MTO1 (BioGRID) [PMID 33961781]; NUBPL (BioGRID) [PMID 33961781]; OCRL (IntAct/BioGRID) [PMID 28514442, 33961781]; OPA1 (BioGRID) [PMID 33961781]; PCK1 (BioGRID) [PMID 33961781]; PEX1 (BioGRID) [PMID 33961781]; PMS1 (IntAct/BioGRID) [PMID 28514442]; POLA2 (IntAct/BioGRID) [PMID 28514442, 33961781]; POLE2 (IntAct/BioGRID) [PMID 28514442, 33961781]; POLR1A (IntAct/BioGRID) [PMID 28514442]; POLR1G (IntAct/BioGRID) [PMID 28514442]; PPOX (BioGRID) [PMID 33961781]; QTRT2 (BioGRID) [PMID 33961781]; RBP4 (BioGRID) [PMID 33961781]; RPTOR (BioGRID) [PMID 33961781]; SARDH (BioGRID) [PMID 33961781]; SBF1 (BioGRID) [PMID 33961781]; SLC4A7 (IntAct/BioGRID) [PMID 28514442, 33961781]; SLFN5 (BioGRID) [PMID 33961781]; SPATA20 (BioGRID) [PMID 33961781].
SNX21 interacts with TANGO6 (BioGRID) [PMID 33961781]; TRIM65 (IntAct/BioGRID) [PMID 28514442, 33961781]; TRIM67 (BioGRID) [PMID 36215168]; TRMT44 (BioGRID) [PMID 33961781]; TSEN2 (BioGRID) [PMID 33961781]; TSEN54 (BioGRID) [PMID 33961781]; TUBA1A (IntAct/BioGRID) [PMID 28514442, 33961781]; TUBA1C (BioGRID) [PMID 33961781]; TUBA4A (IntAct/BioGRID) [PMID 28514442, 33961781]; TUBB3 (IntAct/BioGRID) [PMID 28514442]; TUBB7P (BioGRID) [PMID 28514442, 33961781]; VPS13B (IntAct/BioGRID) [PMID 28514442, 33961781]; XPO1 (BioGRID) [PMID 26673895]; ZNG1A (IntAct/BioGRID) [PMID 28514442, 33961781]; ZNG1B (BioGRID) [PMID 33961781]; ZNG1C (BioGRID) [PMID 33961781].